# negative regulation of protein localization to endoplasmic reticulum

Organism: Mus musculus
Source: Gene Ontology annotations
Aspect: biological process
Evidence codes: ISO sequence orthology

Any process that stops, prevents or reduces the frequency, rate or extent of protein localization to endoplasmic reticulum.

Genes annotated directly (2):
- Btf3 (basic transcription factor 3): involved in, ISO
- Naca (nascent polypeptide-associated complex alpha polypeptide): involved in, ISO

Identifier: GO:1905551
Synonyms: down regulation of protein localisation in endoplasmic reticulum; down regulation of protein localization in endoplasmic reticulum; down regulation of protein localization in ER; down regulation of protein localization to endoplasmic reticulum; down-regulation of protein localisation in endoplasmic reticulum; down-regulation of protein localization in endoplasmic reticulum
Parent terms: is a negative regulation of protein localization; is a regulation of protein localization to endoplasmic reticulum
Regulates: negatively regulates protein localization to endoplasmic reticulum
